Insulin-resistant acanthosis nigricans type A
Homo sapiens, Enrichr library Rare Diseases AutoRIF Gene Lists

Set type: genes associated with a disease
Resource: https://amp.pharm.mssm.edu/geneshot/

Genes (58):
- AGPAT2 (1-acylglycerol-3-phosphate O-acyltransferase 2)
- ALMS1 (ALMS1 centrosome and basal body associated protein)
- ARC (activity regulated cytoskeleton associated protein)
- BCR (BCR activator of RhoGEF and GTPase)
- BDNF (brain derived neurotrophic factor)
- BSCL2 (BSCL2 lipid droplet biogenesis associated, seipin)
- C3 (complement C3)
- CAD (carbamoyl-phosphate synthetase 2, aspartate transcarbamylase, and dihydroorotase)
- CAV1 (caveolin 1)
- CAV3 (caveolin 3)
- CAVIN1 (caveolae associated protein 1)
- CDC16 (cell division cycle 16)
- CRP (C-reactive protein)
- CYP19A1 (cytochrome P450 family 19 subfamily A member 1)
- DBP (D-box binding PAR bZIP transcription factor)
- DR1 (down-regulator of transcription 1)
- FGFR3 (fibroblast growth factor receptor 3)
- FNDC5 (fibronectin type III domain containing 5)
- GCK (glucokinase)
- GK (glycerol kinase)
- GLO1 (glyoxalase I)
- GNAS (GNAS complex locus)
- HBA1 (hemoglobin subunit alpha 1)
- HNF1A (HNF1 homeobox A)
- HNF1B (HNF1 homeobox B)
- IGF1 (insulin like growth factor 1)
- IGF1R (insulin like growth factor 1 receptor)
- IGFBP1 (insulin like growth factor binding protein 1)
- IGFBP3 (insulin like growth factor binding protein 3)
- INSR (insulin receptor)
- IRS1 (insulin receptor substrate 1)
- KIT (KIT proto-oncogene, receptor tyrosine kinase)
- KY (kyphoscoliosis peptidase)
- LMNA (lamin A/C)
- MAL (mal, T cell differentiation protein (MAL blood group))
- MC4R (melanocortin 4 receptor)
- MSC (musculin)
- MTOR (mechanistic target of rapamycin kinase)
- NGF (nerve growth factor)
- NPC1 (NPC intracellular cholesterol transporter 1)
- OGT (O-linked N-acetylglucosamine (GlcNAc) transferase)
- PI3 (peptidase inhibitor 3)
- PLIN1 (perilipin 1)
- POMC (proopiomelanocortin)
- PRL (prolactin)
- SHBG (sex hormone binding globulin)
- SLC2A1 (solute carrier family 2 member 1)
- SLC2A3 (solute carrier family 2 member 3)
- SLC2A4 (solute carrier family 2 member 4)
- SP6 (Sp6 transcription factor)
- SPARC (secreted protein acidic and cysteine rich)
- SRC (SRC proto-oncogene, non-receptor tyrosine kinase)
- SRI (sorcin)
- TBC1D4 (TBC1 domain family member 4)
- TG (thyroglobulin)
- TPO (thyroid peroxidase)
- TYR (tyrosinase)
- UST (uronyl 2-sulfotransferase)
